Organism: Homo sapiens
Source: Human Phenotype Ontology gene annotations

Genes with this phenotype in their diseases (1):
- HPS3 (HPS3 biogenesis of lysosomal organelles complex 2 subunit 1): Hermansky-Pudlak syndrome 3 (OMIM:614072)

Further genes annotated to more specific terms (6):
AP3B1, BLOC1S5, HPS4, HPS5, HPS6, IKZF5

Phenotype: Abnormal number of dense granules
A deviation from the normal count of dense granules per thrombocyte.
Identifier: HP:0012530
Parent terms: is a Abnormal dense granules
Child terms with annotated genes: Absent platelet dense granules (4); Reduced platelet dense granules (2)
